# PTPN9

Organism: Homo sapiens
Source: miEAA, NPInter mature

microRNAs (14):
hsa-miR-30c-2-3p hsa-miR-93-3p hsa-miR-3192-5p hsa-miR-100-5p hsa-miR-30c-1-3p hsa-miR-1231 hsa-miR-135a-5p hsa-miR-24-2-5p hsa-miR-591 hsa-miR-640 hsa-miR-4270 hsa-miR-382-3p hsa-miR-135b-3p hsa-miR-183-3p
